# abnormal morphology of bones of the upper limbs

Organism: Homo sapiens
Source: Harmonizome dataset HPO Gene-Disease Associations
Set type: phenotype
Association: gene-phenotype associations by mapping disease genes to disease phenotypes
Measurement: association by data aggregation

Genes (48):
- BMPR1B (bone morphogenetic protein receptor type 1B)
- B2M (beta-2-microglobulin)
- TBX5 (T-box transcription factor 5)
- TRIP11 (thyroid hormone receptor interactor 11)
- HOXD13 (homeobox D13)
- RAB3GAP2 (RAB3 GTPase activating non-catalytic protein subunit 2)
- RAD51C (RAD51 paralog C)
- FLNA (filamin A)
- B3GALT6 (beta-1,3-galactosyltransferase 6)
- FGFR2 (fibroblast growth factor receptor 2)
- NIPBL (NIPBL cohesin loading factor)
- FGF10 (fibroblast growth factor 10)
- LMX1B (LIM homeobox transcription factor 1 beta)
- EIF4A3 (eukaryotic translation initiation factor 4A3)
- SCARF2 (scavenger receptor class F member 2)
- PCNT (pericentrin)
- P3H1 (prolyl 3-hydroxylase 1)
- NPR2 (natriuretic peptide receptor 2)
- WNT7A (Wnt family member 7A)
- TBX3 (T-box transcription factor 3)
- RECQL4 (RecQ like helicase 4)
- FGFR3 (fibroblast growth factor receptor 3)
- RBM10 (RNA binding motif protein 10)
- LRP4 (LDL receptor related protein 4)
- DHODH (dihydroorotate dehydrogenase (quinone))
- SF3B4 (splicing factor 3b subunit 4)
- MMP13 (matrix metallopeptidase 13)
- COL2A1 (collagen type II alpha 1 chain)
- JAG1 (jagged canonical Notch ligand 1)
- CHST3 (carbohydrate sulfotransferase 3)
- COL11A1 (collagen type XI alpha 1 chain)
- IHH (Indian hedgehog signaling molecule)
- RNU4ATAC (RNA, U4atac small nuclear)
- SHOX (SHOX homeobox)
- HOXA11 (homeobox A11)
- CHD7 (chromodomain helicase DNA binding protein 7)
- POR (cytochrome p450 oxidoreductase)
- PIGT (phosphatidylinositol glycan anchor biosynthesis class T)
- SALL4 (spalt like transcription factor 4)
- GDF5 (growth differentiation factor 5)
- RPS19 (ribosomal protein S19)
- ZBTB16 (zinc finger and BTB domain containing 16)
- FLNB (filamin B)
- SEMA3E (semaphorin 3E)
- ATR (ATR checkpoint kinase)
- DYNC2H1 (dynein cytoplasmic 2 heavy chain 1)
- SLX4 (SLX4 structure-specific endonuclease subunit)
- RPL26 (ribosomal protein L26)

Link: http://compbio.charite.de/hpoweb/showterm?id=HP:0040065
